GO term: dCMP kinase activity
Species: Danio rerio
Database: Gene Ontology annotations
Description: Catalysis of the reaction: ATP + dCMP = ADP + dCDP.
Identifier: GO:0036431
Synonyms: ATP:dCMP phosphotransferase activity
Parent terms: is a deoxynucleoside phosphate kinase activity, ATP as phosphate donor
Aspect: molecular function
Evidence codes: IEA electronic annotation; ISS sequence or structural similarity

Genes annotated directly (2):
- cmpk1 (cytidine/uridine monophosphate kinase 1): enables, IEA
- ak8 (adenylate kinase 8): enables, ISS
